PMC6069689-12859 2018 2183 MOESM2 ESM.xlsx-PERA cleaned-FOXO3 FOXO3
Homo sapiens, Enrichr library Rummagene transcription factors

Study: PMC6069689
Set type: gene sets mined from supplementary tables of open-access papers
Resource: https://rummagene.com/

Genes (120):
SMAD4, AR, TP53, TUBA1B, PRDX1, GSK3A, CAV1, WWTR1, PRRT2, XBP1, ERBB2, PTEN, MET, TSC2, CDKN1B, JUN, CCNE1, PEA15, CHEK1, PECAM1, CDK1, DVL3, CASP7, GATA3, SMAD1,
YWHAZ, BCL2, RPTOR, TFRC, KIT, KDR, GAPDH, EIF4EBP1, PRKCD, MAPK1, ACACA, STMN1, ANXA1, PDCD4, YBX1, ARID1A, BAX, G6PD, CHEK2, ERBB3, RICTOR, SRC, BRCA2, GAB4, COL6A1,
RB1, YWHAB, NRG1, EIF4G1, BAD, CCND1, NFKB1, AKT1, IRS1, TSC1, STAT5A, HSPA1A, PRKAA1, SERPINE1, GAB2, RAD51, EGFR, MRE11, PIK3CA, NRAS, YWHAE, SMAD3, MAP2K1, RPS6KA1, MTOR,
PIK3R1, BRAF, SHC1, STK11, PXN, EEF2, AKT1S1, FN1, MAPK14, BCL2L11, PRKCA, FOXO3, SQSTM1, BAK1, BCL2L1, PCNA, PGR, CDH3, CDKN1A, STAT3, TP53BP1, RAF1, BID, ITGA2, SYK,
LCK, MAPK9, CDH2, VHL, CDH1, MAPK8, RPS6, EEF2K, RPS6KB1, ETS1, XRCC1, RAD50, CCNB1, CTNNB1, EIF4E, XRCC5, CCNE2, FOXM1, YAP1, ESR1
